Organism: Homo sapiens
Source: Gene Ontology annotations
Aspect: biological process
Evidence codes: IBA biological aspect of ancestor; IDA direct assay; IEA electronic annotation; IMP mutant phenotype; ISS sequence or structural similarity; NAS non-traceable author statement; TAS traceable author statement

Genes annotated directly (37):
- VAMP8 (vesicle associated membrane protein 8): involved in, IMP PMID:23217709
- UVRAG (UV radiation resistance associated): involved in, IDA PMID:28306502
- CHMP3 (charged multivesicular body protein 3): involved in, IMP PMID:17984323; TAS PMID:21118109; IEA
- MAP1LC3B2 (microtubule associated protein 1 light chain 3 beta 2): involved in, IBA; IEA
- VPS4B (vacuolar protein sorting 4 homolog B): involved in, NAS PMID:9211789
- SNAP29 (synaptosome associated protein 29): involved in, IMP PMID:23217709
- CHMP1A (charged multivesicular body protein 1A): involved in, IMP PMID:17984323; IEA
- CHMP4BP1 (charged multivesicular body protein 4B pseudogene 1): involved in, IEA
- TECPR1 (tectonin beta-propeller repeat containing 1): involved in, IMP PMID:22342342; IBA
- STX17 (syntaxin 17): involved in, IMP PMID:23217709; IMP PMID:24554770; IDA PMID:28306502
- UBQLN1 (ubiquilin 1): involved in, IMP PMID:23459205
- TSG101 (tumor susceptibility 101): involved in, TAS PMID:21118109
- MAP1LC3C (microtubule associated protein 1 light chain 3 gamma): involved in, IDA PMID:28223137; IBA
- BECN1 (beclin 1): involved in, IDA PMID:10625637
- CHMP7 (charged multivesicular body protein 7): involved in, IMP PMID:17984323; IEA
- CHMP4A (charged multivesicular body protein 4A): involved in, IMP PMID:17984323; IEA
- RUBCNL (rubicon like autophagy enhancer): involved in, IDA PMID:28306502; IDA PMID:30704899; IBA
- SNX14 (sorting nexin 14): involved in, IMP PMID:25848753; IBA
- VCP (valosin containing protein): involved in, IMP PMID:20104022; IBA
- CHMP6 (charged multivesicular body protein 6): involved in, IMP PMID:17984323; IEA
- IRGM (immunity related GTPase M): involved in, ISS
- PIK3R4 (phosphoinositide-3-kinase regulatory subunit 4): involved in, IDA PMID:10625637
- CHMP5 (charged multivesicular body protein 5): involved in, IMP PMID:17984323; IEA
- PIK3C3 (phosphatidylinositol 3-kinase catalytic subunit type 3): involved in, IDA PMID:10625637
- CHMP1B (charged multivesicular body protein 1B): involved in, IMP PMID:17984323; IEA
- MAP1LC3A (microtubule associated protein 1 light chain 3 alpha): involved in, IDA PMID:28223137; IBA; IEA
- CHMP4B (charged multivesicular body protein 4B): involved in, IMP PMID:17984323; IEA
- ATG14 (autophagy related 14): involved in, IDA PMID:10625637
- CHMP4C (charged multivesicular body protein 4C): involved in, IMP PMID:17984323; IEA
- VPS4A (vacuolar protein sorting 4 homolog A): involved in, NAS PMID:9211789
- CHMP2B (charged multivesicular body protein 2B): involved in, IMP PMID:17984323; IEA
- CHMP2A (charged multivesicular body protein 2A): involved in, IMP PMID:17984323; IEA
- CLN3 (CLN3 lysosomal/endosomal transmembrane protein, battenin): involved in, ISS
- VPS33A (VPS33A core subunit of CORVET and HOPS complexes): involved in, IMP PMID:24554770; IMP PMID:25783203
- MAP1LC3B (microtubule associated protein 1 light chain 3 beta): involved in, IDA PMID:28223137; IBA; IEA
- LAMP2 (lysosome associated membrane protein 2): involved in, ISS; IBA; IEA
- VPS16 (VPS16 core subunit of CORVET and HOPS complexes): involved in, IMP PMID:25783203

Genes annotated directly: involved in, IBA (12):
- AFG2B (AAA ATPase AFG2B)
- ATG12 (autophagy related 12)
- ATP6V0A1 (ATPase H+ transporting V0 subunit a1)
- ATP6V0A2 (ATPase H+ transporting V0 subunit a2)
- ATP6V0A4 (ATPase H+ transporting V0 subunit a4)
- GABARAP (GABA type A receptor-associated protein)
- GABARAPL1 (GABA type A receptor associated protein like 1)
- GABARAPL2 (GABA type A receptor associated protein like 2)
- GABARAPL3 (GABA type A receptor associated protein like 3 (pseudogene))
- MFSD8 (major facilitator superfamily domain containing 8)
- TCIRG1 (T cell immune regulator 1, ATPase H+ transporting V0 subunit a3)
- VPS39 (VPS39 subunit of HOPS complex)

Shown not to apply (5):
- WIPI2 (WD repeat domain, phosphoinositide interacting 2): involved in, IMP PMID:20505359
- VPS33B (VPS33B late endosome and lysosome associated): involved in, IMP PMID:25783203
- VIPAS39 (VPS33B interacting protein, apical-basolateral polarity regulator, spe-39 homolog): involved in, IMP PMID:25783203
- VAMP7 (vesicle associated membrane protein 7): involved in, IMP PMID:23217709
- VTI1B (vesicle transport through interaction with t-SNAREs 1B): involved in, IMP PMID:23217709

Complexes and other annotated entities (3):
- VPS4A/B complex: involved in, NAS PMID:9211789
- Phosphatidylinositol 3-kinase complex, class III, ATG14 variant: involved in, IDA PMID:10625637
- ESCRT-III complex: involved in, IMP PMID:17984323; TAS PMID:21118109

Further genes annotated to more specific terms (3):
- ATP2A2 (ATPase sarcoplasmic/endoplasmic reticulum Ca2+ transporting 2)
- CALM1 (calmodulin 1)
- VMP1 (vacuole membrane protein 1)

GO term: autophagosome maturation
Removal of PI3P and Atg8/LC3 after the closure of the phagophore and before the fusion with the endosome/lysosome (e.g. mammals and insects) or vacuole (yeast), and that very likely destabilizes other Atg proteins and thus enables their efficient dissociation and recycling.
Identifier: GO:0097352
Synonyms: autophagic vacuole fusion; autophagic vacuole maturation
Parent terms: is a protein-containing complex disassembly; part of macroautophagy
Child terms with annotated genes: autophagosome membrane docking (7)
